Organism: Homo sapiens
Source: Harmonizome dataset DisGeNET Gene-Disease Associations
Set type: disease
Association: gene-disease associations curated from genetic association studies
Measurement: genetic association by data aggregation from genome-wide association and other genetic association studies

Genes (14):
FMR1, RBFOX1, CHRNA4, KCNQ3, BDNF, PRRT2, TP53, GABRG2, GRIN2A, SRPX2, ARSA, CDK2, KCNQ2, ELP4

Gene set: Benign Rolandic Epilepsy
Link: https://www.disgenet.org/browser/0/1/0/C2363129
